FBXL21P (Homo sapiens): relations recorded in MSigDB transcription factor motif sets

FBXL21P has its expression controlled by REPIN1; TFAP4.